microRNA set: GO0051290 protein heterotetramerization
Species: Mus musculus
Database: miEAA, miRWalk GO mature

microRNAs (7):
mmu-miR-30e-5p, mmu-miR-149-5p, mmu-miR-297a-5p, mmu-miR-136-5p, mmu-miR-758-3p, mmu-miR-34b-5p, mmu-miR-340-5p
